# carbamoyl-phosphate synthase (glutamine-hydrolyzing) activity

Organism: Pseudomonas aeruginosa PAO1
Source: Gene Ontology annotations
Aspect: molecular function
Evidence codes: IBA biological aspect of ancestor; IDA direct assay; IEA electronic annotation

Catalysis of the reaction: hydrogencarbonate + L-glutamine + 2 ATP + H2O = carbamoyl phosphate + L-glutamate + 2 ADP + phosphate + 2 H+.

Genes annotated directly (2):
- carA (carbamoyl phosphate synthase small subunit): contributes to, IBA | enables, IEA
- carB (carbamoyl phosphate synthase large subunit): enables, IDA PMID:6402363; IEA

Identifier: GO:0004088
Synonyms: carbamoyl phosphate synthase (glutamine-hydrolyzing) activity
Parent terms: is a carbon-nitrogen ligase activity, with glutamine as amido-N-donor
